Gene list: ALX3 human tf ARCHS4 coexpression
Species: Homo sapiens
Database: Enrichr library ARCHS4 TFs Coexp
Set type: genes whose expression correlates most with the named gene across public RNA-seq samples
Resource: http://amp.pharm.mssm.edu/archs4

Genes (299):
AGAP13P, MGAM2, AC097374.2, PCBP2, AC027682.1, C5orf67, AL365273.1, SLC30A5, CYP4F25P, OR2A20P, AC005779.2, NLRP3P1, MYADM, ZBED1, RP11-69H7.2, PPP2R2D, PDPK1, RP11-574E24.3, YTHDF3, RP11-495P10.10, XX-FW81066F1.2, AC090958.5, ABCB1, MYO1H, AF011889.5,
TRIM26BP, BMS1P3, RP11-1221G12.2, KIAA0040, UGT2A3, LMAN1L, SLC25A24P1, PTP4A1P3, NUP210P3, C6orf47, CTD-2104P17.1, RP11-64D22.5, RCN1, RP11-508N22.9, CDK3, ZNF705A, ABHD16A, SMIM2, PRKG1, ZNF267, RP3-465N24.5, RP11-697N18.3, ZFP92, FADD, RP11-505K9.4,
BEND3P3, CICP14, CPLANE2, TNNI3K, SULT1A3, SLC4A2, CERS6, IMPA1P1, IFITM4P, SVIL2P, NAA60, ZNRF2P2, SULT1A2, ANTXRLP1, RP11-274B21.13, RP11-23J9.7, LA16C-306E5.2, CD99P1, MAPKBP1, TMED7-TICAM2, FLVCR2, RP5-1173I20.1, NOP14, TBC1D2B, ANKRD20A17P,
UGT2B7, BMS1P4, SMIM31, CTD-2083E4.5, RP5-937E21.8, CTD-2285G11.1, TEX21P, HCG9P5, PPP1R2P1, C3orf85, LRRC37A15P, CSPG4P10, FAM91A3P, BMS1P2, SNX18P2, FOXN3, WDTC1, RTL1, ARSLP1, AC131097.4, RAB1B, RPTOR, PDPR, POLDIP2, RP11-119J18.1,
GLUD1P2, NBPF5P, OR2C3, RP4-614O4.11, DEFB109D, LDHAL6B, CDX1, RSU1P3, GS1-600G8.4, RP11-810D13.1, RPL23AP1, JRK, MTCYBP16, RP11-50E11.2, GLUD1P6, POFUT1, RP11-392E22.5, MC1R, RP11-23J9.6, BMS1P22, CERS2, ZNF518A, RP11-123K3.4, ENPP7P7, SNX18P26,
KDM8, PDPK2P, OR2A42, SUGT1P1, RP11-141C7.5, RP11-231C14.6, TBC1D14, CDRT15, OR2A1, RP11-885B4.2, RP11-903H12.5, RP11-146B14.1, RP11-119F19.4, KRT89P, OS9, RP11-586K12.13, RP11-456N14.6, RP11-250H24.2, XXBAC-BPG181B23.6, GPAA1P1, WDR24, KIZ, RP11-1223D19.2, TRIOBP, PINK1,
GCC2, AK1, GOLGA8M, SULT1A1, MLEC, MAZ, TUBA3D, TRGV1, PGBD4P3, RHOBTB2, CTD-2547E10.6, RP11-242D8.2, SCAMP1, STRIP1, RP11-343C2.7, FAM91A1, FIGNL2, AC068279.3, REP15, SDHAP1, PFN1P3, PPP1R2, TRPM5, AC092835.2, DEFB109A,
OR2A4, RNF186, SYNM, CR848007.2, LMOD1, RP11-403I13.4, UNC45A, BMS1P7, UBE2L2, RP11-458D21.5, RP11-343C2.9, TIRAP, IFNWP19, PRIM2, PDXDC1, LMO7DN, RP11-96C23.11, WASHC2FP, WDR81, ZSWIM8, AC243587.1, PRSS51, AC025263.3, SEC16B, TMEM238L,
CCDC183, RP11-815J4.6, AC023908.1, TMEM139, NUTM2D, GFOD3P, SELENON, HMGN2P5, RP11-309L24.4, DUXAP8, NBPF1, PPP1R9B, ARHGEF25, CH17-478G19.2, E2F4, TGFBR3L, NBPF4, PKD1L3, RP11-236F9.2, SMURF2P1, PDXDC2P, C9orf50, AC108938.5, PFN1P6, ENPP7P4,
RP11-106M3.2, GS1-259H13.13, PDZK1, LZTR1, DMBT1, AC213203.1, ZNF629, AC004381.8, RP11-141C7.2, PFN1P4, RP11-369J21.13, ZBTB45P2, PDZK1P1, CSPG4P11, SPTLC1P1, ZBTB45P1, SULT1A4, AC096579.13, MYL9, CTD-2207L17.1, ENPP7P2, CUL4A, CSPG4P5, VPS11, ZNF710,
ATE1OSP, OR2A9P, BRI3BP, GFER, RP11-382B18.5, RBBP4P2, RP11-303G3.6, HCG22, RP11-55J15.2, HAPSTR1, CEACAM20, PTCHD3P1, MALRD1, AC010547.9, CLSTN2, RNASE4, KRT18P60, MALL, AC093724.2, RP11-266K4.1, RP11-1223D19.1, EDC4, OGFOD2, H3-7, BP-2171C21.2,
NFATC3, UBXN8, MGAT2, RP11-403I13.9, OPLAH, RP11-403P17.5, ST3GAL1P1, SZRD1, RP11-496H1.1, YAP1, PARGP1, MRPL35P3, RP4-803A2.2, NEURL4, RP11-81A22.5, ZNF316, BMS1P1, CSPG4P13, WFIKKN2, RP11-77K12.5, RPS2P41, HCG27, ANKRD62P1, ZNF137P
